# sin3 complex

Organism: Homo sapiens
Source: Harmonizome dataset COMPARTMENTS Curated Protein Localization Evidence Scores
Set type: cellular component
Association: protein-cellular component associations by integrating evidence from manual literature curation
Measurement: association by literature curation

A multiprotein complex that functions broadly in eukaryotic organisms as a transcriptional repressor of protein-coding genes, through the gene-specific deacetylation of histones. Amongst its subunits, the Sin3 complex contains Sin3-like proteins, and a number of core proteins that are shared with the NuRD complex (including histone deacetylases and histone binding proteins). The Sin3 complex does not directly bind DNA itself, but is targeted to specific genes through protein-protein interactions with DNA-binding proteins. (Gene Ontology, GO_0016580)

Genes (10):
- MORF4 (mortality factor 4 (pseudogene))
- PHF12 (PHD finger protein 12)
- HDAC2 (histone deacetylase 2)
- ING2 (inhibitor of growth family member 2)
- SINHCAF (SIN3-HDAC complex associated factor)
- SIN3A (SIN3 transcription regulator family member A)
- RBBP4 (RB binding protein 4, chromatin remodeling factor)
- CSNK2A1 (casein kinase 2 alpha 1)
- HDAC1 (histone deacetylase 1)
- SUDS3 (SIN3A corepressor complex component SDS3)
